GO term: 1-alkylglycerophosphocholine O-acetyltransferase activity
Species: Homo sapiens
Database: Gene Ontology annotations
Description: Catalysis of the reaction: 1-alkyl-sn-glycero-3-phosphocholine + acetyl-CoA = 1-alkyl-2-acetyl-sn-glycero-3-phosphocholine + CoA.
Identifier: GO:0047192
Parent terms: is a O-acetyltransferase activity
Aspect: molecular function
Evidence codes: EXP inferred from experiment; IDA direct assay; IEA electronic annotation; ISS sequence or structural similarity

Genes annotated directly (3):
- LPCAT1 (lysophosphatidylcholine acyltransferase 1): enables, IEA; ISS
- LPCAT2 (lysophosphatidylcholine acyltransferase 2): enables, EXP PMID:17182612; IEA; ISS
- LPCAT4 (lysophosphatidylcholine acyltransferase 4): enables, IDA PMID:18458083
